Organism: Homo sapiens
Source: DIANA-TarBase v9

Targets supported by HITS-CLIP (47):
PA2G4 ABI1 UBXN7 CNKSR2 CELF2 NFE2L1 ANKLE2 ANLN SPECC1L REST BHLHE22 RTN2 LRATD2 SETDB1 CKAP5 HK1 NDFIP1 VPS4B VIRMA ENSG00000257411 TCF20 ARPP19 C1orf21 TENM1 BLTP1
PLIN2 MYO10 CAMTA1 PTDSS1 ETNK1 ARIH2 ATP5F1B ARMCX2 UBE2QL1 SDK2 KCNF1 ACOT7 SPECC1L-ADORA2A FTO PHF24 TRPC5 MACF1 WDR17 SPHKAP ST8SIA4 BCOR KIAA1549L

microRNA: hsa-miR-3124-3p
